GO term: renal amino acid absorption
Species: Rattus norvegicus
Database: Gene Ontology annotations
Description: A renal system process in which amino acids are taken up from the collecting ducts, glomerulus and proximal and distal loops of the nephron. In non-mammalian species, absorption may occur in related structures.
Identifier: GO:1990297
Parent terms: is a renal absorption
Aspect: biological process
Evidence codes: ISO sequence orthology; ISS sequence or structural similarity

Genes annotated directly (1):
- Slc6a18 (solute carrier family 6 member 18): involved in, ISS; ISO
